GO term: peptidyl-proline dioxygenase activity
Species: Caenorhabditis elegans
Database: Gene Ontology annotations
Description: Catalysis of the reaction: peptidyl L-proline + 2-oxoglutarate + O2 = peptidyl hydroxy-L-proline + succinate + CO2.
Identifier: GO:0031543
Parent terms: is a 2-oxoglutarate-dependent dioxygenase activity; is a catalytic activity, acting on a protein
Child terms with annotated genes: procollagen-proline dioxygenase activity (6); peptidyl-proline 4-dioxygenase activity (7)
Aspect: molecular function
Evidence codes: IBA biological aspect of ancestor; IEA electronic annotation

Genes annotated directly (2):
- C17G10.1 (uS12 prolyl 3-hydroxylase): enables, IBA; IEA
- egl-9 (Hypoxia-inducible factor prolyl hydroxylase): enables, IBA

Further genes annotated to more specific terms (6):
- C14E2.4 (Fe2OG dioxygenase domain-containing protein)
- dpy-18 (Prolyl 4-hydroxylase subunit alpha-1)
- phy-2 (Prolyl 4-hydroxylase subunit alpha-2)
- phy-3 (Fe2OG dioxygenase domain-containing protein)
- phy-4 (Fe2OG dioxygenase domain-containing protein)
- Y43F8B.19 (Fe2OG dioxygenase domain-containing protein)
